Organism: Caenorhabditis elegans
Source: Gene Ontology annotations
Aspect: cellular component
Evidence codes: IBA biological aspect of ancestor

Genes annotated directly (1):
- pro-1 (Pre-rRNA-processing protein pro-1): part of, IBA

GO term: nuclear pre-replicative complex
A protein-DNA complex assembled at eukaryotic DNA replication origins during late mitosis and G1, allowing the origin to become competent, or 'licensed', for replication. The complex normally includes the origin recognition complex (ORC), Cdc6, Cdt1 and the MiniChromosome Maintenance (Mcm2-7) proteins.
Identifier: GO:0005656
Synonyms: eukaryotic pre-replicative complex
Parent terms: is a pre-replicative complex; is a nuclear protein-containing complex; part of nucleoplasm
